Organism: Caenorhabditis elegans
Source: Alliance of Genome Resources disease annotations
Evidence codes: IEA electronic annotation

Associated genes (1):
- epi-1 (Laminin-like protein epi-1): implicated via orthology, IEA based on LAMA5 (Hsa)

Disease: bent bone dysplasia syndrome 2
A bone remodeling disease characterized by defects in both the axial and appendicular skeleton, with radiographic findings of undermineralized bone and a distinct angulation of the mid femoral shaft that has material basis incompound heterozygous mutation in the LAMA5 gene on chromosome 20q13.
Identifier: DOID:0060993
Synonyms: BBDS2
Parent terms: is a autosomal recessive disease; is a Bent Bone Dysplasia Syndrome
